hereditary sensory neuropathy type 1F
Homo sapiens, Alliance of Genome Resources disease annotations

A hereditary sensory and autonomic neuropathy type 1 characterized by distal sensory impairment that appears during the second or third decade of life, resulting in painless ulceration of the feet with poor healing, which can progress to osteomyelitis, bone destruction, and amputation that has material basis in heterozygous mutation in the ATL3 gene on chromosome 11q13.

Identifier: DOID:0070154
Synonyms: hereditary sensory neuropathy type IF; HSN 1F; HSN1F; HSN IF
Parent terms: is a hereditary sensory and autonomic neuropathy type 1
Evidence codes: IAGP association of genotype and phenotype

Associated genes (1):
- ATL3 (atlastin GTPase 3): implicated, IAGP
